# PMC3226433-1756-8935-4-20-S1.XLS-Table S5 Miz-1 KD Gene Exp chan-Miz KD Up Myc KD Up

Organism: Homo sapiens
Source: Enrichr library Rummagene signatures
Set type: gene sets mined from supplementary tables of open-access papers
Resource: https://rummagene.com/

Labelled up (71):
ANKRD9, ANP32B, AP1M1, ARL2BP, AXIN2, BTBD6, CCND1, CCND2, CHD7, CHST7, CHSY1, CMTM3, CNTNAP2, COL4A1, CPD, CPNE3, CRABP2, DIPK2A, F2RL1, FST, FZD2, GANAB, GLUD1, GLUD2, GSTM1,
GSTM5, GSTO1, GYPC, ID3, IL17RD, JAM3, LDB2, MACROH2A1, MACROH2A2, MT1X, MT2A, NDN, NHSL3, NINJ1, OLFML3, P3H2, PERP, PEX19, PFDN6, PGM1, PLAU, PLOD1, POLR3GL, PRKCA, PTMS,
RAP2A, RBP1, RGMA, RPS23, SCARB2, SEMA6A, SERPINE2, SFRP2, SH3D19, SLC49A4, SLC66A2, SMARCE1, SOCS2, THAP12, TIGD5, TIMP1, TMEM47, TNC, TNS3, TSPAN3, TST

Study: PMC3226433
